# GLC7

Organism: Saccharomyces cerevisiae
Source: YeastEnrichr library PPI Hubs BioGRID 2018
Set type: interaction partners of the named gene

Genes (178):
ABF1 ADE16 ADE17 ADH4 AFR1 AHP1 ASK10 BCK2 BDF2 BMH1 BMH2 BNI4 BUD14 BUD21 BUD27 CAD1 CCR4 CDC123 CDC14 CDC5 CFT1 CFT2 CIC1 CKA1 CKA2
CLU1 CMD1 CRM1 CSE4 DHH1 DSN1 ENO1 ERB1 FIN1 FIP1 FMP48 FPR3 FPR4 GAC1 GAL83 GCD11 GCN5 GEP4 GIP1 GIP2 GIP3 GIP4 GIS2 GLC8 GPH1
GSY1 GSY2 HAS1 HCA4 HER1 HRR25 HSP60 IMP2 JIP4 KEL1 KEL2 KIN1 KIN2 KSP1 LAS1 LOC1 LSM12 MAM33 MDH1 MHP1 MMS22 MPE1 MSN2 NAB2 NDC80
NIP7 NOC3 NOG1 NOP2 NOP7 NPL3 NSA1 NUG1 PAL2 PAN1 PAP1 PDC1 PDC5 PF10_0311 PFS2 PGK1 PIG2 POL2 PPP1R15A PPP1R2 PSK1 PTA1 PTI1 PUF3 RED1
REF2 REG1 REG2 RIF1 RLP7 RNR1 RPA190 RPB3 RPC82 RPF2 RPL14A RPL14B RPL20A RPL20B RPL27A RPL3 RPL33A RPL33B RPL8A RPL8B RPN11 RPO21 RPP0 RPP2A RPS1A
RPS1B RPS22A RPS22B RPT5 RRP1 RRP17 RRS1 RTS1 SAM50 SCD5 SDS22 SEC17 SEN1 SFG1 SHP1 SIP5 SLA1 SNF1 SOL1 SOL2 SPB1 SPO21 SPT21 SSB1 SSC1
SSU72 SUI2 SUI3 SWD2 SWE1 SWR1 SYC1 SYN8 TIF6 TOR2 TPK3 UBC UGP1 ULP1 ULP2 URA2 VAM6 VHS1 WBP11 YBR225W YER158C YGR237C YPI1 YPT31 YSH1
YTA6 YTH1 YTM1
